Organism: Danio rerio
Source: Gene Ontology annotations
Aspect: biological process
Evidence codes: IEA electronic annotation

Genes annotated directly (1):
- plxna3 (plexin A3): involved in, IEA

Further genes annotated to more specific terms (59):
asb11, atg5, becn1, casp9, cdh2, cdk9, chrna1, clstn1, cox7a1, cpt1b, dcc, dip2ba, dscamb, epha4a, epha4b, ewsr1a, ext2, extl3, fto, gjd2b, hdac1, hhex, igfbp2a, igfbp2b, jupa,
kif15, kmt5b, kmt5c, l1cama, l1camb, larp7, lats2, lin7a, mapk14a, mxra5a, mycbp2, ncaldb, nsmfb, orc1, pard3ab, pdzd11, pik3ca, plcd4a, prrx1b, ruvbl1, ruvbl2, sec14l8, sema3d, shha, shtn1,
slc39a11, slit3, smn1, spast, tbx20, tncb, trpc6a, wnt4, yap1

GO term: regulation of developmental growth
Any process that modulates the frequency, rate or extent of developmental growth.
Identifier: GO:0048638
Parent terms: is a regulation of growth; is a regulation of developmental process
Regulates: regulates developmental growth
Child terms with annotated genes: regulation of synaptic assembly at neuromuscular junction (4); regulation of axon extension (23); regulation of multicellular organism growth (4); regulation of skeletal muscle tissue regeneration (4); regulation of organ growth (12); positive regulation of developmental growth (12); negative regulation of developmental growth (7); regulation of collateral sprouting (8); regulation of convergent extension involved in axis elongation (2); regulation of chondrocyte hypertrophy (1); regulation of dendrite extension (1); regulation of cardiac muscle tissue regeneration (4)
